GO term: RNA polymerase binding
Species: Caenorhabditis elegans
Database: Gene Ontology annotations
Description: Binding to an RNA polymerase molecule or complex.
Identifier: GO:0070063
Parent terms: is a enzyme binding
Child terms with annotated genes: RNA polymerase core enzyme binding (25)
Aspect: molecular function
Evidence codes: IBA biological aspect of ancestor; IEA electronic annotation; IPI physical interaction

Genes annotated directly (2):
- drh-3 (Helicase ATP-binding domain-containing protein): enables, IPI with rrf-1 PMID:18007599
- tcer-1 (Transcription elongation regulator 1;WW domain-containing protein): enables, IEA; IBA

Further genes annotated to more specific terms (25):
- cdc-73 (Cell division cycle protein 73)
- cids-1 (CID domain-containing protein 1)
- cids-2 (CID domain-containing protein)
- ctr-9 (RNA polymerase-associated protein CTR9)
- dao-5 (Nucleolar protein dao-5)
- elof-1 (Transcription elongation factor 1 homolog)
- gls-1 (Germline survival defective-1)
- gtf-2E1 (HTH TFE/IIEalpha-type domain-containing protein)
- gtf-2E2 (Transcription initiation factor IIE subunit beta)
- gtf-2F1 (Transcription initiation factor IIF subunit alpha)
- leo-1 (RNA polymerase-associated protein LEO1)
- mafr-1 (Repressor of RNA polymerase III transcription MAF1)
- mdt-8 (Mediator of RNA polymerase II transcription subunit 8)
- nrd-1 (CID domain-containing protein)
- pafo-1 (RNA polymerase II-associated factor 1 homolog)
- pcf-11 (CID domain-containing protein;Polyadenylation and cleavage factor homolog 11)
- rpap-2 (Putative RNA polymerase II subunit B1 CTD phosphatase rpap-2)
- rpb-5 (DNA-directed RNA polymerases I, II, and III subunit RPABC1)
- rtfo-1 (RNA polymerase-associated protein RTF1 homolog)
- sig-7 (Peptidyl-prolyl cis-trans isomerase sig-7)
- spt-4 (Transcription elongation factor SPT4)
- tbp-1 (TATA-box-binding protein)
- uad-2 (Chromo domain-containing protein)
- uvs-1 (UV-stimulated scaffold protein A homolog)
- wac-1.1 (WW domain-containing protein)
